Human Phenotype Ontology
Homo sapiens, Enrichr library Enrichr Libraries Most Popular Genes

Set type: genes that appear most often in gene set libraries or data types
Resource: http://amp.pharm.mssm.edu/Enrichr

Genes (104):
- NOTCH2 (notch receptor 2)
- ATRX (ATRX chromatin remodeler)
- BAZ1B (bromodomain adjacent to zinc finger domain 1B)
- FANCA (FA complementation group A)
- SMAD4 (SMAD family member 4)
- PTEN (phosphatase and tensin homolog)
- POLG (DNA polymerase gamma, catalytic subunit)
- TBX1 (T-box transcription factor 1)
- DHCR7 (7-dehydrocholesterol reductase)
- H19 (H19 imprinted maternally expressed transcript)
- TP63 (tumor protein p63)
- TRPV4 (transient receptor potential cation channel subfamily V member 4)
- HRAS (HRas proto-oncogene, GTPase)
- GLI3 (GLI family zinc finger 3)
- SEMA3E (semaphorin 3E)
- BRAF (B-Raf proto-oncogene, serine/threonine kinase)
- GNAS (GNAS complex locus)
- FANCC (FA complementation group C)
- HSPG2 (heparan sulfate proteoglycan 2)
- COL1A1 (collagen type I alpha 1 chain)
- RFC2 (replication factor C subunit 2)
- ERCC6 (ERCC excision repair 6, chromatin remodeling factor)
- FLNA (filamin A)
- ZMPSTE24 (zinc metallopeptidase STE24)
- MBTPS2 (membrane bound transcription factor peptidase, site 2)
- NOG (noggin)
- SALL1 (spalt like transcription factor 1)
- FGFR3 (fibroblast growth factor receptor 3)
- CHD7 (chromodomain helicase DNA binding protein 7)
- NIPBL (NIPBL cohesin loading factor)
- SLC26A2 (solute carrier family 26 member 2)
- LIMK1 (LIM domain kinase 1)
- AKT1 (AKT serine/threonine kinase 1)
- PTH1R (parathyroid hormone 1 receptor)
- CEP290 (centrosomal protein 290)
- NAA10 (N-alpha-acetyltransferase 10, NatA catalytic subunit)
- SALL4 (spalt like transcription factor 4)
- HDAC8 (histone deacetylase 8)
- PIK3CA (phosphatidylinositol-4,5-bisphosphate 3-kinase catalytic subunit alpha)
- ROR2 (ROR family WNT receptor 2)
- GBA1 (glucosylceramidase beta 1)
- FANCD2 (FA complementation group D2)
- MYH3 (myosin heavy chain 3)
- KAT6B (lysine acetyltransferase 6B)
- GTF2I (general transcription factor IIi)
- MED12 (mediator complex subunit 12)
- WASHC5 (WASH complex subunit 5)
- CHRNG (cholinergic receptor nicotinic gamma subunit)
- GJA1 (gap junction protein alpha 1)
- IDUA (alpha-L-iduronidase)
- OCRL (OCRL inositol polyphosphate-5-phosphatase)
- CREBBP (CREB binding lysine acetyltransferase)
- CHST3 (carbohydrate sulfotransferase 3)
- NSD1 (nuclear receptor binding SET domain protein 1)
- ESCO2 (establishment of sister chromatid cohesion N-acetyltransferase 2)
- PTPN11 (protein tyrosine phosphatase non-receptor type 11)
- PCNT (pericentrin)
- IHH (Indian hedgehog signaling molecule)
- KIF7 (kinesin family member 7)
- GNPTAB (N-acetylglucosamine-1-phosphate transferase subunits alpha and beta)
- FANCE (FA complementation group E)
- LMNA (lamin A/C)
- HOXD13 (homeobox D13)
- PIEZO2 (piezo type mechanosensitive ion channel component 2)
- FBN1 (fibrillin 1)
- COL2A1 (collagen type II alpha 1 chain)
- PRKAR1A (protein kinase cAMP-dependent type I regulatory subunit alpha)
- RET (ret proto-oncogene)
- ELN (elastin)
- RUNX2 (RUNX family transcription factor 2)
- FGFR1 (fibroblast growth factor receptor 1)
- COL3A1 (collagen type III alpha 1 chain)
- OFD1 (OFD1 centriole and centriolar satellite protein)
- RECQL4 (RecQ like helicase 4)
- B3GALT6 (beta-1,3-galactosyltransferase 6)
- WNT7A (Wnt family member 7A)
- RMRP (RNA component of mitochondrial RNA processing endoribonuclease)
- FGF10 (fibroblast growth factor 10)
- PORCN (porcupine O-acyltransferase)
- BUB1B (BUB1 mitotic checkpoint serine/threonine kinase B)
- CLIP2 (CAP-Gly domain containing linker protein 2)
- SETBP1 (SET binding protein 1)
- B3GLCT (beta 3-glucosyltransferase)
- PEX1 (peroxisomal biogenesis factor 1)
- WNT5A (Wnt family member 5A)
- COL11A1 (collagen type XI alpha 1 chain)
- GDF5 (growth differentiation factor 5)
- LBR (lamin B receptor)
- MECP2 (methyl-CpG binding protein 2)
- KRAS (KRas proto-oncogene, GTPase)
- ATP7A (ATPase copper transporting alpha)
- SKI (SKI proto-oncogene)
- MKS1 (MKS transition zone complex subunit 1)
- ABCC9 (ATP binding cassette subfamily C member 9)
- NRAS (NRAS proto-oncogene, GTPase)
- GTF2IRD1 (GTF2I repeat domain containing 1)
- GPC3 (glypican 3)
- TBL2 (transducin beta like 2)
- SDHB (succinate dehydrogenase complex iron sulfur subunit B)
- FLNB (filamin B)
- FIG4 (FIG4 phosphoinositide 5-phosphatase)
- TMEM67 (transmembrane protein 67)
- FGFR2 (fibroblast growth factor receptor 2)
- PTCH1 (patched 1)
